Gene set: Leukemia
Species: Homo sapiens
Database: Enrichr library PheWeb 2019
Set type: genes mapped to variants associated with a trait
Resource: http://pheweb.sph.umich.edu/

Genes (41):
HP RP11-116D17.1 ZNF680 SGPL1 TOX BMP2 CD5 FBLN7 ADAMTS9 H4C3 THRAP3 ZNF107 MYLIP SLC17A2 APLN HRH2 HFE H1-6 LARGE1 IRX2-DT ICAM5 TXNL4B GDF10 PSMB9 DYM
H2BC4 OR8B4 FERMT1 OR8G5 H2AC6 SIPA1L2 HPR VAPA RP11-383H13.1 FOXB1 TRIM38 ZNF736 PTPN20 SLC17A3 FOXO3 DTNBP1
